Organism: Mus musculus
Source: Gene Ontology annotations
Aspect: biological process
Evidence codes: IBA biological aspect of ancestor; IEA electronic annotation; IMP mutant phenotype; ISO sequence orthology; ISS sequence or structural similarity

Genes annotated directly (1):
- Slc35c1 (solute carrier family 35, member C1): involved in, IMP PMID:18308723; ISS; IBA; IEA; 1 more

GO term: GDP-fucose import into Golgi lumen
The directed movement of GDP-fucose into the Golgi lumen. GDP-fucose is a substance composed of fucose in glycosidic linkage with guanosine diphosphate.
Identifier: GO:0036085
Synonyms: GDP-fucose import into Golgi; GDP-fucose transport across Golgi membrane; GDP-fucose transport into Golgi lumen
Parent terms: is a GDP-fucose transmembrane transport; is a cytosol to Golgi apparatus transport
